Regulator: Csde1 (cold shock domain containing E1, RNA binding)
Species: Mus musculus
Database: RegNetwork

Targets (2):
- Hoxd3 (homeobox D3)
- Nfe2 (nuclear factor, erythroid derived 2)
